Organism: Homo sapiens
Source: MSigDB 2026.2.Hs, GO molecular function

Members (84):
- PLEKHA8 (pleckstrin homology domain containing A8)
- PITPNM2 (phosphatidylinositol transfer protein membrane associated 2)
- OSBPL7 (oxysterol binding protein like 7)
- APOA2 (apolipoprotein A2)
- PITPNM3 (PITPNM family member 3)
- STAR (steroidogenic acute regulatory protein)
- TSPO (translocator protein)
- C2CD2L (C2CD2 like)
- PRELID3B (PRELI domain containing 3B)
- CLN3 (CLN3 lysosomal/endosomal transmembrane protein, battenin)
- OSBPL1A (oxysterol binding protein like 1A)
- FABP1 (fatty acid binding protein 1)
- ESYT1 (extended synaptotagmin 1)
- TMEM63B (transmembrane protein 63B)
- OSBPL2 (oxysterol binding protein like 2)
- ABCA1 (ATP binding cassette subfamily A member 1)
- CPTP (ceramide-1-phosphate transfer protein)
- APOA5 (apolipoprotein A5)
- CIDEA (cell death inducing DFFA like effector a)
- BLTP3B (bridge-like lipid transfer protein family member 3B)
- CETP (cholesteryl ester transfer protein)
- GLTPD2 (glycolipid transfer protein domain containing 2)
- STARD5 (StAR related lipid transfer domain containing 5)
- VPS13D (vacuolar protein sorting 13 homolog D)
- APOE (apolipoprotein E)
- PLEKHA8P1 (pleckstrin homology domain containing A8 pseudogene 1)
- MTTP (microsomal triglyceride transfer protein)
- CERT1 (ceramide transporter 1)
- NPC1 (NPC intracellular cholesterol transporter 1)
- PRELID1 (PRELI domain containing 1)
- PITPNB (phosphatidylinositol transfer protein beta)
- ABCB4 (ATP binding cassette subfamily B member 4)
- ATG2A (autophagy related 2A)
- PHETA1 (PH domain containing endocytic trafficking adaptor 1)
- TIPE3 (TNF alpha induced protein 8 like 3)
- GRAMD1B (GRAM domain containing 1B)
- TTPA (alpha tocopherol transfer protein)
- PRELID3A (PRELI domain containing 3A)
- PITPNC1 (phosphatidylinositol transfer protein cytoplasmic 1)
- PDZD8 (PDZ domain containing 8)
- PLEKHJ1 (pleckstrin homology domain containing J1)
- VPS13A (vacuolar protein sorting 13 homolog A)
- CIDEB (cell death inducing DFFA like effector b)
- GRAMD1C (GRAM domain containing 1C)
- MFSD2A (MFSD2 lysolipid transporter A, lysophospholipid)
- NME4 (NME/NM23 nucleoside diphosphate kinase 4)
- SCP2 (sterol carrier protein 2)
- CIDEC (cell death inducing DFFA like effector c)
- PHETA2 (PH domain containing endocytic trafficking adaptor 2)
- PLEKHA3 (pleckstrin homology domain containing A3)
- ATG2B (autophagy related 2B)
- ABCG8 (ATP binding cassette subfamily G member 8)
- OSBPL10 (oxysterol binding protein like 10)
- GLTP (glycolipid transfer protein)
- VAT1 (vesicle amine transport 1)
- OSBPL5 (oxysterol binding protein like 5)
- VPS13C (vacuolar protein sorting 13 homolog C)
- STARD7 (StAR related lipid transfer domain containing 7)
- ABCG1 (ATP binding cassette subfamily G member 1)
- ABCA7 (ATP binding cassette subfamily A member 7)
- PITPNM1 (phosphatidylinositol transfer protein membrane associated 1)
- APOA4 (apolipoprotein A4)
- OSBP (oxysterol binding protein)
- ARV1 (ARV1 fatty acid homeostasis modulator)
- OSBPL6 (oxysterol binding protein like 6)
- NPC2 (NPC intracellular cholesterol transporter 2)
- OSBPL11 (oxysterol binding protein like 11)
- ABCG5 (ATP binding cassette subfamily G member 5)
- APOB (apolipoprotein B)
- STARD4 (StAR related lipid transfer domain containing 4)
- GRAMD1A (GRAM domain containing 1A)
- PRELID2 (PRELI domain containing 2)
- TRIAP1 (TP53 regulated inhibitor of apoptosis 1)
- APOA1 (apolipoprotein A1)
- STARD3 (StAR related lipid transfer domain containing 3)
- OSBPL9 (oxysterol binding protein like 9)
- ABCA3 (ATP binding cassette subfamily A member 3)
- PLTP (phospholipid transfer protein)
- BLTP1 (bridge-like lipid transfer protein family member 1)
- PITPNA (phosphatidylinositol transfer protein alpha)
- HSD17B13 (hydroxysteroid 17-beta dehydrogenase 13)
- OSBPL3 (oxysterol binding protein like 3)
- HILPDA (hypoxia inducible lipid droplet associated)
- OSBPL8 (oxysterol binding protein like 8)

Set: GOMF_LIPID_TRANSFER_ACTIVITY
lipid transfer activity
Exact source: GO:0120013
